nucleic acid binding
Aspergillus nidulans FGSC A4, Gene Ontology annotations

Binding to a nucleic acid.

Identifier: GO:0003676
Parent terms: is a binding
Child terms with annotated genes: transcription regulatory region nucleic acid binding (192); DNA binding (717); RNA binding (425); annealing activity (2)
Aspect: molecular function
Further genes annotated only to more specific terms: 969
Evidence codes: IEA electronic annotation

Genes annotated directly: enables, IEA (276):
ala1, AN1951, ANIA_00059, ANIA_00109, ANIA_00133, ANIA_00190, ANIA_00263, ANIA_00282, ANIA_00368, ANIA_00376, ANIA_00505, ANIA_00532, ANIA_00592, ANIA_00596, ANIA_00621, ANIA_00637, ANIA_00669, ANIA_00714, ANIA_00826, ANIA_00894, ANIA_00917, ANIA_00975, ANIA_01045, ANIA_01172, ANIA_01188,
ANIA_01340, ANIA_01349, ANIA_01363, ANIA_01432, ANIA_01517, ANIA_01519, ANIA_01521, ANIA_01759, ANIA_01779, ANIA_01875, ANIA_01913, ANIA_01944, ANIA_02068, ANIA_02087, ANIA_02104, ANIA_02138, ANIA_02147, ANIA_02185, ANIA_02231, ANIA_02256, ANIA_02291, ANIA_02482, ANIA_02616, ANIA_02628, ANIA_02635,
ANIA_02661, ANIA_02670, ANIA_02711, ANIA_02713, ANIA_02717, ANIA_02724, ANIA_02732, ANIA_02739, ANIA_02796, ANIA_02856, ANIA_02865, ANIA_02989, ANIA_03047, ANIA_03048, ANIA_03072, ANIA_03073, ANIA_03156, ANIA_03343, ANIA_03427, ANIA_03471, ANIA_03473, ANIA_03478, ANIA_03629, ANIA_03739, ANIA_03761,
ANIA_03953, ANIA_03980, ANIA_04032, ANIA_04067, ANIA_04079, ANIA_04133, ANIA_04219, ANIA_04289, ANIA_04330, ANIA_04335, ANIA_04346, ANIA_04357, ANIA_04398, ANIA_04412, ANIA_04431, ANIA_04432, ANIA_04468, ANIA_04505, ANIA_04546, ANIA_04631, ANIA_04665, ANIA_04721, ANIA_04725, ANIA_04748, ANIA_04789,
ANIA_04799, ANIA_04850, ANIA_04861, ANIA_04865, ANIA_04877, ANIA_04893, ANIA_04978, ANIA_05001, ANIA_05009, ANIA_05092, ANIA_05111, ANIA_05114, ANIA_05188, ANIA_05227, ANIA_05233, ANIA_05253, ANIA_05268, ANIA_05334, ANIA_05441, ANIA_05471, ANIA_05514, ANIA_05526, ANIA_05530, ANIA_05532, ANIA_05578,
ANIA_05623, ANIA_05680, ANIA_05779, ANIA_05802, ANIA_05827, ANIA_05839, ANIA_05863, ANIA_05875, ANIA_05956, ANIA_05962, ANIA_06007, ANIA_06036, ANIA_06042, ANIA_06074, ANIA_06142, ANIA_06156, ANIA_06256, ANIA_06331, ANIA_06494, ANIA_06501, ANIA_06559, ANIA_06585, ANIA_06676, ANIA_06681, ANIA_06903,
ANIA_06919, ANIA_06966, ANIA_07025, ANIA_07094, ANIA_07325, ANIA_07350, ANIA_07431, ANIA_07456, ANIA_07474, ANIA_07479, ANIA_07480, ANIA_07490, ANIA_07516, ANIA_07566, ANIA_07628, ANIA_07700, ANIA_07706, ANIA_07830, ANIA_07935, ANIA_07968, ANIA_07977, ANIA_08038, ANIA_08055, ANIA_08186, ANIA_08255,
ANIA_08268, ANIA_08276, ANIA_08487, ANIA_08557, ANIA_08576, ANIA_08648, ANIA_08697, ANIA_08717, ANIA_08788, ANIA_09060, ANIA_09061, ANIA_09090, ANIA_09120, ANIA_09362, ANIA_09381, ANIA_09416, ANIA_09436, ANIA_09445, ANIA_09495, ANIA_10045, ANIA_10066, ANIA_10127, ANIA_10164, ANIA_10194, ANIA_10228,
ANIA_10256, ANIA_10257, ANIA_10276, ANIA_10329, ANIA_10348, ANIA_10450, ANIA_10537, ANIA_10555, ANIA_10574, ANIA_10625, ANIA_10632, ANIA_10649, ANIA_10674, ANIA_10755, ANIA_10757, ANIA_10761, ANIA_10807, ANIA_10829, ANIA_10846, ANIA_10848, ANIA_10941, ANIA_10970, ANIA_11025, ANIA_11044, ANIA_11052,
ANIA_11091, bbp, cbpA, cft1, chl1, cwc2, cyp6, dbp10, dbp2, dbp3, dbp4, dbp5, dbp7, dbp8, dbp9, dcl2, ded1, dhh1, drs1, esf2, fal1, gisB, has1, mak5, mrd1,
mrh4, nop12, pab1, pan2, pno1, pol2, prp28, prp5, prt1, pxr1, rad5, rat1, rex3, rex4, rok1, rrp3, rse1, set1, slt11, spb4, spp2, sub2, tif1, tif35, vip1,
yme2
